# AKT2 (AKT serine/threonine kinase 2)

Organism: Homo sapiens
Source: KEA3, BioGRID 2021 library
Content: binding partners from BioGRID

Interacting proteins (82):
- SORBS3 (sorbin and SH3 domain containing 3)
- PIK3CD (phosphatidylinositol-4,5-bisphosphate 3-kinase catalytic subunit delta)
- GRK5 (G protein-coupled receptor kinase 5)
- REL (REL proto-oncogene, NF-kB subunit)
- CCL14 (C-C motif chemokine ligand 14)
- PLEKHA4 (pleckstrin homology domain containing A4)
- FSHR (follicle stimulating hormone receptor)
- VIM (vimentin)
- ABCG8 (ATP binding cassette subfamily G member 8)
- PLEKHO1 (pleckstrin homology domain containing O1)
- TTC3 (tetratricopeptide repeat domain 3)
- EGLN1 (egl-9 family hypoxia inducible factor 1)
- GRM2 (glutamate metabotropic receptor 2)
- TRIB3 (tribbles pseudokinase 3)
- APOB (apolipoprotein B)
- TPM2 (tropomyosin 2)
- NAMPT (nicotinamide phosphoribosyltransferase)
- PARP1 (poly(ADP-ribose) polymerase 1)
- AKT1 (AKT serine/threonine kinase 1)
- PPP2CA (protein phosphatase 2 catalytic subunit alpha)
- SH3RF1 (SH3 domain containing ring finger 1)
- CDK12 (cyclin dependent kinase 12)
- TMEM17 (transmembrane protein 17)
- CUL1 (cullin 1)
- SORBS2 (sorbin and SH3 domain containing 2)
- PIP5K1C (phosphatidylinositol-4-phosphate 5-kinase type 1 gamma)
- H3C1 (H3 clustered histone 1)
- PSMD9 (proteasome 26S subunit, non-ATPase 9)
- UBE2O (ubiquitin conjugating enzyme E2 O)
- PICK1 (protein interacting with PRKCA 1)
- HNRNPH1 (heterogeneous nuclear ribonucleoprotein H1)
- STEAP4 (STEAP4 metalloreductase)
- CDK3 (cyclin dependent kinase 3)
- SKI (SKI proto-oncogene)
- GSK3B (glycogen synthase kinase 3 beta)
- APPL1 (adaptor protein, phosphotyrosine interacting with PH domain and leucine zipper 1)
- NSMCE4A (NSE4A component of SMC5/6 complex)
- EIF4EBP1 (eukaryotic translation initiation factor 4E binding protein 1)
- GNB1 (G protein subunit beta 1)
- PNPLA3 (patatin like domain 3, 1-acylglycerol-3-phosphate O-acyltransferase)
- CLIP3 (CAP-Gly domain containing linker protein 3)
- ESR1 (estrogen receptor 1)
- TCL1B (TCL1 family AKT coactivator B)
- HMGCR (3-hydroxy-3-methylglutaryl-CoA reductase)
- MTCP1 (mature T cell proliferation 1)
- RACGAP1 (Rac GTPase activating protein 1)
- PDPK1 (3-phosphoinositide dependent protein kinase 1)
- PFKP (phosphofructokinase, platelet)
- UCHL1 (ubiquitin C-terminal hydrolase L1)
- MEOX2 (mesenchyme homeobox 2)
- GGA1 (golgi associated, gamma adaptin ear containing, ARF binding protein 1)
- SPRR2A (small proline rich protein 2A)
- USP9Y (ubiquitin specific peptidase 9 Y-linked)
- FKBP5 (FKBP prolyl isomerase 5)
- VHL (von Hippel-Lindau tumor suppressor)
- TCL1A (TCL1 family AKT coactivator A)
- PRKCZ (protein kinase C zeta)
- RPE (ribulose-5-phosphate-3-epimerase)
- UBB (ubiquitin B)
- WDR26 (WD repeat domain 26)
- PRKAB1 (protein kinase AMP-activated non-catalytic subunit beta 1)
- NTRK1 (neurotrophic receptor tyrosine kinase 1)
- PIK3CB (phosphatidylinositol-4,5-bisphosphate 3-kinase catalytic subunit beta)
- PRKDC (protein kinase, DNA-activated, catalytic subunit)
- CDKN1A (cyclin dependent kinase inhibitor 1A)
- APOA1 (apolipoprotein A1)
- APP (amyloid beta precursor protein)
- CDK5 (cyclin dependent kinase 5)
- CSK (C-terminal Src kinase)
- EGFR (epidermal growth factor receptor)
- FAT3 (FAT atypical cadherin 3)
- POLR1B (RNA polymerase I subunit B)
- SNX27 (sorting nexin 27)
- POFUT1 (protein O-fucosyltransferase 1)
- GHSR (growth hormone secretagogue receptor)
- HSP90AA1 (heat shock protein 90 alpha family class A member 1)
- SETDB1 (SET domain bifurcated histone lysine methyltransferase 1)
- SNAI1 (snail family transcriptional repressor 1)
- AP4M1 (adaptor related protein complex 4 subunit mu 1)
- NR2F2 (nuclear receptor subfamily 2 group F member 2)
- TMED2 (transmembrane p24 trafficking protein 2)
- BLVRA (biliverdin reductase A)
